Organism: Homo sapiens
Source: Harmonizome dataset DisGeNET Gene-Phenotype Associations
Set type: phenotype
Association: gene-phenotype associations curated from genetic association studies
Measurement: genetic association by data aggregation from genome-wide association and other genetic association studies

Genes (285):
AASDH, AASDHPPT, ABCA12, ABCB11, ABCB4, ABCC8, ABHD5, ABI3, ACACA, ACAD8, ACAN, ACAT1, ACCS, ACE, ACSF3, ACSS2, ACTB, ADH1B, AGXT, AHSA1, AIMP2, AK2, AKR1B1, ALB, ALOX12B,
ALOXE3, APRT, AQP1, AQP2, AQP3, AQP4, ATP6V0A4, ATP6V1B1, ATR, AVP, AVPR2, AWAT1, BCL2L11, BCS1L, BLNK, BMS1, BPIFA1, C1QTNF1, CA12, CACNA1A, CAD, CAPN1, CASR, CAT, CCL21,
CD274, CD79A, CD79B, CEBPZ, CFTR, CHRM3, CKAP4, CKB, CLCNKB, CLDN1, CLDN7, COL4A2, COX8A, CPA1, CREB3L1, CRK, CSF3, CST6, CTNS, CXCL8, CYBB, CYP11A1, CYP11B2, CYP24A1, CYP4F22,
DBH, DCC, DECR1, DGAT2, DHFR, DMD, DNAJB1, DNER, DPYD, DSC3, DSG3, DUOX2, EGF, EGFR, EIF2AK3, ELAVL2, ELOVL4, ENO1, ENTPD1, EPHB2, EPO, F11R, F2, FASN, FBN1,
FGF21, FLG, FOXO4, FXYD5, GCG, GCK, GLB1, GLUL, GPER1, GPT, GRAP2, HACD1, HAS2, HBA1, HBA2, HCRT, HEY1, HIF1A, HMGCL, HMGN4, HPGDS, HSD3B2, HSH2D, HSP90AA1, HSPA14,
HSPA1A, HSPA1B, HSPA4, HSPA8, HSPB1, HSPB2, HSPB3, HSPD1, ICE1, IGF1, IGLL1, IL6, INS, IRAK1, ITGB4, ITPK1, IVD, JUN, KAT8, KCNJ1, KCNJ10, KCNJ11, KCNMA1, KCNN4, KHK,
KIT, KL, KLHL24, LAMA3, LAMB3, LAMC2, LCT, LEP, LEPR, LIPN, LRRC8A, LYZ, MAPK1, MAPK14, MCEE, MEF2A, MEF2C, MERTK, MFAP1, MMAA, MMAB, MMP16, MMP2, MMUT, MTOR,
MUC5AC, MUC5B, MYB, MYO5B, NAXE, NBN, NEUROG1, NEUROG3, NFAT5, NFATC1, NFATC3, NIPAL4, NLRC4, NLRP1, NLRP3, NOS1, NPY1R, NR0B1, NR1I2, NR3C2, NR4A3, NR5A1, NTS, NUTF2, OCRL,
OXT, P2RY2, PAEP, PAH, PCCA, PCCB, PCSK1, PCSK1N, PDIA3, PDX1, PGC, PHB1, PIEZO1, PIK3R1, PKHD1, PLA2G15, PLA2G4A, PLAGL1, PLEC, POLDIP2, PPARG, PRG4, PRKAA1, PRKAA2, PRKAB1,
PTGDS, RBBP8, REN, RENBP, RNF19A, RPE65, RSAD2, SARDH, SCNN1A, SCNN1B, SCNN1G, SDHB, SDR9C7, SDS, SFRP4, SGK1, SGSM3, SKI, SLC12A1, SLC12A4, SLC25A1, SLC26A3, SLC27A4, SLC4A1, SLC5A2,
SLC5A3, SLC6A12, SLC7A13, SMC3, SOCS6, SORD, SPINK5, SPX, SRL, SRM, SRR, ST14, STAT3, STX3, SULT2B1, TAC1, TBX1, TCF3, TGM1, TNF, TP63, TRAF6, TRPV4, TSKU, TSPO,
UBA2, UBC, UGT1A1, UVRAG, VPS33B, XK, YWHAZ, ZFP57, ZKSCAN7, ZNF469

Set: Dehydration
Link: https://www.disgenet.org/browser/0/1/0/C0011175
